Structure: 8-cell stage conceptus (part 2 of 2)
Species: Mus musculus
Database: Alliance of Genome Resources curated wild-type expression
Identifier: EMAPA:36044
Parent terms: is a 4-8 cell stage conceptus
Child terms with annotated genes: second polar body (15); 8-cell stage embryo (300)
Aspect: anatomical structure

Genes expressed here, continued:
- Nfat5 (nuclear factor of activated T cells 5): (TS03, RT-PCR) PMID:20412781
- Nfe2l1: (TS03, RT-PCR) PMID:20412781
- Nfe2l2: (TS03, RT-PCR) PMID:20412781
- Nfkbia: (TS03, RT-PCR) PMID:20412781
- Nfya: (TS03, RT-PCR) PMID:20412781
- Nfyb: (TS03, RT-PCR) PMID:20412781
- Nfyc: (TS03, RT-PCR) PMID:20412781
- Nlrp14: (TS03, RT-PCR) PMID:17015433
- Nlrp2: (TS03, immunohistochemistry) PMID:22295082; (TS03, RT-PCR) PMID:17015433; 1 more
- Nlrp4e: (TS03, RT-PCR) PMID:23708922
- Nlrp4f: (TS03, RT-PCR) PMID:17015433
- Nlrp4g: (TS03, western) PMID:23751860; (TS03, immunohistochemistry) PMID:25384339
- Nlrp5: (TS03, RT-PCR) PMID:17015433
- Nlrp9b: (TS03, western) PMID:26411641
- Nop2: (TS03, RT-PCR) PMID:26632338
- Npm1: (TS03, immunohistochemistry) PMID:34965385
- Nr1d1: (TS03, RT-PCR) PMID:20412781
- Nr1d2: (TS03, RT-PCR) PMID:20412781
- Nr1h2: (TS03, RT-PCR) PMID:20412781
- Nr1h3: (TS03, RT-PCR) PMID:20412781
- Nr5a2: (TS03, RT-PCR) PMID:20412781; (TS03, RT-PCR) PMID:38386558
- Nr6a1 (nuclear receptor subfamily 6, group A, member 1): (TS03, RT-PCR) PMID:20412781
- Nrap: (TS03, RT-PCR) PMID:20412781
- Nrf1: (TS03, RT-PCR) PMID:15895466
- Nrp1: (TS03, RT-PCR) PMID:16964442
- Nufip1: (TS03, RT-PCR) PMID:20412781
- Nup42: (TS03, RT-PCR) PMID:20412781
- Nup88: (TS03, RT-PCR) PMID:7545925
- Obox1: (TS03, RT-PCR) PMID:20412781
- Obox3: (TS03, RT-PCR) PMID:20412781
- Ociad1: (TS03, RT-PCR) PMID:37669129
- Oprd1: (TS03, RT-PCR) PMID:24855103
- Oprk1: (TS03, RT-PCR) PMID:24855103
- Oprm1: (TS03, RT-PCR) PMID:24855103
- Ovol1: (TS03, RT-PCR) PMID:20412781
- Ovol2: (TS03, RT-PCR) PMID:20412781
- Pabpc1: (TS03, RT-PCR) PMID:15630085
- Paf1: (TS03, RT-PCR) PMID:20412781
- Pafah1b1: (TS03, western) PMID:12950100
- Pals1: (TS03, RT-PCR) PMID:29155075
- Parp12: (TS03, RT-PCR) PMID:20412781
- Patj: (TS03, RT-PCR) PMID:29155075
- Patz1: (TS03, RT-PCR) PMID:20412781
- Pax6: (TS03, RT-PCR) PMID:20412781
- Pbrm1: (TS03, RT-PCR) PMID:20412781
- Pbx2: (TS03, RT-PCR) PMID:20412781
- Pcnt: (TS03, immunohistochemistry) PMID:22851319
- Pdcd4: (TS03, northern) PMID:9771644
- Pdgfra: (TS03, RT-PCR) PMID:18725515
- Pdlim1: (TS03, RT-PCR) PMID:20412781
- Pdlim5: (TS03, RT-PCR) PMID:20412781
- Pdpk1 (3-phosphoinositide dependent protein kinase 1): (TS03, western) PMID:33052068
- Pds5b: (TS03, RT-PCR) PMID:20412781
- Peg3: (TS03, RT-PCR) PMID:20412781
- Phc1: (TS03, RT-PCR) PMID:20412781
- Phf1: (TS03, RT-PCR) PMID:20412781
- Phf10: (TS03, RT-PCR) PMID:20412781
- Phf13: (TS03, RT-PCR) PMID:20412781
- Phf14: (TS03, RT-PCR) PMID:20412781
- Phf20: (TS03, RT-PCR) PMID:20412781
- Phf21a: (TS03, RT-PCR) PMID:20412781
- Phf23: (TS03, RT-PCR) PMID:20412781
- Phf8: (TS03, RT-PCR) PMID:20412781
- Pias1: (TS03, RT-PCR) PMID:20412781
- Pias2: (TS03, RT-PCR) PMID:20412781
- Pias3: (TS03, RT-PCR) PMID:20412781
- Pias4 (protein inhibitor of activated STAT 4): (TS03, RT-PCR) PMID:20412781
- Pitrm1: (TS03, RT-PCR) PMID:15919778
- Pknox1: (TS03, RT-PCR) PMID:20412781
- Plag1: (TS03, RT-PCR) PMID:20412781
- Plxna1: (TS03, RT-PCR) PMID:20412781
- Plxnc1: (TS03, RT-PCR) PMID:20412781
- Pml: (TS03, RT-PCR) PMID:20412781
- Pogz: (TS03, RT-PCR) PMID:20412781
- Pold2: (TS03, RT-PCR) PMID:36528861
- Pole3: (TS03, RT-PCR) PMID:20412781
- Pole4: (TS03, RT-PCR) PMID:20412781
- Polg: (TS03, RT-PCR) PMID:15895466
- Polg2: (TS03, RT-PCR) PMID:15895466
- Polr1d: (TS03, RT-PCR) PMID:33022126
- Polr1h: (TS03, RT-PCR) PMID:20412781
- Polr2f: (TS03, RT-PCR) PMID:37669129
- Polr3k: (TS03, RT-PCR) PMID:20412781
- Polrmt: (TS03, RT-PCR) PMID:15895466
- Pou2f1: (TS03, RT-PCR) PMID:20412781
- Pou5f1: (TS03, RT-PCR) PMID:30140294; (TS03, RT-PCR) PMID:12466296; 6 more
- Ppan: (TS03, RT-PCR) PMID:35554497
- Ppard: (TS03, RT-PCR) PMID:20412781
- Ppia: (TS03, RT-PCR) PMID:37669129
- Ppp1r10: (TS03, RT-PCR) PMID:20412781
- Prdm4: (TS03, RT-PCR) PMID:20412781
- Prdx2 (peroxiredoxin 2): (TS03, immunohistochemistry) PMID:19899112
- Prkca: (TS03, western) PMID:10882525
- Prkcd: (TS03, western) PMID:10882525
- Prkcg: (TS03, western) PMID:10882525; (TS03, RT-PCR) PMID:10882525
- Prkci: (TS03, RT-PCR) PMID:10882525; (TS03, western) PMID:10882525
- Prkcz: (TS03, RT-PCR) PMID:10882525; (TS03, western) PMID:10882525
- Prkd1: (TS03, western) PMID:10882525; (TS03, RT-PCR) PMID:10882525
- Prr14: (TS03, RT-PCR) PMID:20412781
- Prr3: (TS03, RT-PCR) PMID:20412781
- Prss23: (TS03, RT-PCR) PMID:15919778
- Prtn3: (TS03, RT-PCR) PMID:15919778
- Psmc4 (proteasome (prosome, macropain) 26S subunit, ATPase, 4): (TS03, RT-PCR) PMID:15919778
- Ptger4: (TS03, RT-PCR) PMID:16964442
- Ptges: (TS03, RT-PCR) PMID:12080039
- Pthlh: (TS03, RT-PCR) PMID:22808183
- Qa2: (TS03, RT-PCR) PMID:9764360
- Rab13: (TS03, RT-PCR) PMID:11025210
- Rac1: (TS03, RT-PCR) PMID:14516655
- Raf1: (TS03, RT-PCR) PMID:15305288
- Rap1a: (TS03, RT-PCR) PMID:7545925
- Rb1cc1 (RB1-inducible coiled-coil 1): (TS03, RT-PCR) PMID:37669129
- Rbbp4: (TS03, RT-PCR) PMID:32285100; (TS03, RT-PCR) PMID:25788661
- Rbbp7: (TS03, RT-PCR) PMID:24317350; (TS03, western) PMID:24317350
- Rbm10: (TS03, RT-PCR) PMID:20412781
- Rbm26 (RNA binding motif protein 26): (TS03, RT-PCR) PMID:20412781
- Rbpj: (TS03, RT-PCR) PMID:20412781
- Rcor2: (TS03, RT-PCR) PMID:20412781
- Reep5: (TS03, RT-PCR) PMID:16964442
- Rela (Rela proto-oncogene, NFKB subunit): (TS03, RT-PCR) PMID:20412781
- Rest (RE1-silencing transcription factor): (TS03, RT-PCR) PMID:20412781
- Ret: (TS03, RT-PCR) PMID:19580811
- Rfx1: (TS03, RT-PCR) PMID:20412781
- Rfx2: (TS03, RT-PCR) PMID:20412781
- Rgs10: (TS03, RT-PCR) PMID:16964442
- Rhd: (TS03, RT-PCR) PMID:16964442
- Rhox5: (TS03, RT-PCR) PMID:20412781; (TS03, RT-PCR) PMID:20185572
- Rictor: (TS03, western) PMID:33052068
- Rif1: (TS03, RT-PCR) PMID:20412781
- Rmrp: (TS03, RT-PCR) PMID:15895466
- Rn18s: (TS03, RT-PCR) PMID:35554497
- Rnf114: (TS03, RT-PCR) PMID:20412781
- Rnf145: (TS03, RT-PCR) PMID:16964442
- Rogdi: (TS03, RT-PCR) PMID:20412781
- Rpl19 (ribosomal protein L19): (TS03, RT-PCR) PMID:10426580
- Rpl7l1: (TS03, RT-PCR) PMID:23211737
- Rps6: (TS03, western) PMID:33052068
- Rps6ka1: (TS03, RT-PCR) PMID:15305288
- Rps6ka2: (TS03, RT-PCR) PMID:15305288
- Rps6kb1: (TS03, western) PMID:33052068
- Rptor: (TS03, western) PMID:33052068
- Rrp7a: (TS03, RT-PCR) PMID:23211737
- Rsph3a: (TS03, RT-PCR) PMID:16964442
- Runx1t1 (RUNX1 translocation partner 1): (TS03, RT-PCR) PMID:16964442
- Rxra (retinoid X receptor alpha): (TS03, RT-PCR) PMID:20412781
- Rxrb: (TS03, RT-PCR) PMID:20412781
- Sall1: (TS03, RT-PCR) PMID:20412781
- Sall4: (TS03, RT-PCR) PMID:24670652; (TS03, RT-PCR) PMID:20412781
- Sarnp: (TS03, RT-PCR) PMID:20412781
- Sart1: (TS03, RT-PCR) PMID:20412781
- Satb1: (TS03, RT-PCR) PMID:20412781
- Satb2: (TS03, RT-PCR) PMID:20412781
- Serpini1 (serine (or cysteine) peptidase inhibitor, clade I, member 1): (TS03, RT-PCR) PMID:16964442
- Sertad2: (TS03, RT-PCR) PMID:20412781
- Setd1a: (TS03, RT-PCR) PMID:24550110
- Setd1b: (TS03, RT-PCR) PMID:24550110
- Sf1: (TS03, RT-PCR) PMID:20412781
- Sf3b1: (TS03, RT-PCR) PMID:23211737
- Sf3b2: (TS03, RT-PCR) PMID:20412781
- Sf3b6: (TS03, RT-PCR) PMID:23211737
- Shc1: (TS03, western) PMID:27385725; (TS03, RT-PCR) PMID:27385725
- Siah1a: (TS03, western) PMID:22132158; (TS03, RT-PCR) PMID:22132158
- Sin3a: (TS03, RT-PCR) PMID:15919778
- Sin3b: (TS03, RT-PCR) PMID:15919778
- Skil: (TS03, RT-PCR) PMID:20412781
- Skp1: (TS03, RT-PCR) PMID:20412781
- Slc16a1: (TS03, RT-PCR) PMID:12056458
- Slc16a3: (TS03, RT-PCR) PMID:12056458
- Slc16a7: (TS03, RT-PCR) PMID:12056458
- Slc19a1: (TS03, RT-PCR) PMID:23904512
- Slc2a1: (TS03, western) PMID:1417871
- Slc30a1: (TS03, RT-PCR) PMID:25143461
- Slc30a3: (TS03, RT-PCR) PMID:25143461
- Slc30a4: (TS03, RT-PCR) PMID:25143461
- Slc30a5: (TS03, RT-PCR) PMID:25143461
- Slc39a10: (TS03, RT-PCR) PMID:25143461
- Slc39a6 (solute carrier family 39 (metal ion transporter), member 6): (TS03, RT-PCR) PMID:25143461
- Slc39a8: (TS03, RT-PCR) PMID:25143461
- Slc46a1 (solute carrier family 46, member 1): (TS03, RT-PCR) PMID:23904512
- Slc6a20a: (TS03, RT-PCR) PMID:19029042
- Slc6a4: (TS03, RT-PCR) PMID:18304982
- Slc6a7: (TS03, RT-PCR) PMID:19029042
- Slc7a5: (TS03, RT-PCR) PMID:19193433
- Slc9a1: (TS03, RT-PCR) PMID:9590530; (TS03, RT-PCR) PMID:23677982
- Sltm: (TS03, RT-PCR) PMID:20412781
- Smad2: (TS03, RT-PCR) PMID:20412781
- Smad3: (TS03, RT-PCR) PMID:20412781
- Smad4: (TS03, RT-PCR) PMID:20412781
- Smad7 (SMAD family member 7): (TS03, RT-PCR) PMID:20412781
- Smarca4: (TS03, RT-PCR) PMID:24670652
- Smarca5: (TS03, RT-PCR) PMID:20412781
- Smarcb1: (TS03, RT-PCR) PMID:20412781
- Smarcc1: (TS03, RT-PCR) PMID:20412781
- Smarcd1: (TS03, RT-PCR) PMID:20412781
- Smarcd2: (TS03, RT-PCR) PMID:20412781
- Smarce1: (TS03, RT-PCR) PMID:20412781
- Smn1 (survival motor neuron 1): (TS03, western) PMID:35848514; (TS03, RT-PCR) PMID:20412781
- Smoc2 (SPARC related modular calcium binding 2): (TS03, RT-PCR) PMID:16964442
- Smyd3: (TS03, RT-PCR) PMID:25918436
- Snai1: (TS03, RT-PCR) PMID:20412781; (TS03, RT-PCR) PMID:20046880
- Snai2: (TS03, RT-PCR) PMID:20046880
- Snapc4: (TS03, RT-PCR) PMID:20412781
- Snd1 (staphylococcal nuclease and tudor domain containing 1): (TS03, RT-PCR) PMID:23571754
- Snrpg: (TS03, RT-PCR) PMID:37669129
- Sos1: (TS03, RT-PCR) PMID:15305288
- Sox13: (TS03, RT-PCR) PMID:20412781
- Sox15: (TS03, RT-PCR) PMID:20412781
- Sox2: (TS03, RT-PCR) PMID:21543769; (TS03, RT-PCR) PMID:20412781
- Sox21: (TS03, RT-PCR) PMID:20412781
- Sp1: (TS03, RT-PCR) PMID:18983969; (TS03, RT-PCR) PMID:20412781; 3 more
- Sp3: (TS03, RT-PCR) PMID:20412781
- Spic: (TS03, RT-PCR) PMID:20412781
- Src: (TS03, RT-PCR) PMID:21901128
- Srcap (Snf2-related CREBBP activator protein): (TS03, RT-PCR) PMID:20412781
- Srebf1: (TS03, RT-PCR) PMID:20412781
- Srf: (TS03, RT-PCR) PMID:20412781
- Ssb (small RNA binding exonuclease protection factor La): (TS03, RT-PCR) PMID:15895466
- Sspn (sarcospan): (TS03, RT-PCR) PMID:16964442
- Ssrp1: (TS03, RT-PCR) PMID:20412781
- St14: (TS03, RT-PCR) PMID:15848395
- St7: (TS03, RT-PCR) PMID:16964442
- Stat2: (TS03, RT-PCR) PMID:20412781
- Stat3: (TS03, RT-PCR) PMID:20412781
- Stau1: (TS03, western) PMID:18585410
- Stx2: (TS03, RT-PCR) PMID:15685636
- Suds3: (TS03, RT-PCR) PMID:23123966; (TS03, western) PMID:23123966
- Sumo1: (TS03, immunohistochemistry) PMID:34875212
- Sumo2: (TS03, immunohistochemistry) PMID:34875212
- Sumo3: (TS03, immunohistochemistry) PMID:34875212
- Supt6: (TS03, RT-PCR) PMID:30846735
- Surf6: (TS03, RT-PCR) PMID:16855206
- Suv39h1 (suppressor of variegation 3-9 1): (TS03, RT-PCR) PMID:17015433
- Taf12: (TS03, RT-PCR) PMID:20412781
- Taf1d: (TS03, RT-PCR) PMID:37669129
- Taf6: (TS03, RT-PCR) PMID:20412781
- Tbp: (TS03, RT-PCR) PMID:20412781; (TS03, RT-PCR) PMID:9041129
- Tbpl1 (TATA box binding protein-like 1): (TS03, RT-PCR) PMID:20412781
- Tbx20 (T-box 20): (TS03, RT-PCR) PMID:20412781
- Tbx3: (TS03, RT-PCR) PMID:20412781
- Tcea1: (TS03, RT-PCR) PMID:20412781
- Tcea3: (TS03, RT-PCR) PMID:20412781
- Tcf12: (TS03, RT-PCR) PMID:20412781
- Tcf20: (TS03, RT-PCR) PMID:20412781
- Tcf7: (TS03, RT-PCR) PMID:20412781
- Tdpoz1: (TS03, RT-PCR) PMID:14693377; (TS03, RT-PCR) PMID:11424210
- Tdpoz3: (TS03, RT-PCR) PMID:14693377
- Tdpoz5: (TS03, RT-PCR) PMID:14693377
- Tead1: (TS03, RT-PCR) PMID:18083014; (TS03, RT-PCR) PMID:20412781
- Tead2: (TS03, RT-PCR) PMID:18083014; (TS03, RT-PCR) PMID:20412781
- Tead4: (TS03, RT-PCR) PMID:17913785; (TS03, RT-PCR) PMID:19289085; 1 more
- Terf1: (TS03, RT-PCR) PMID:20412781
- Tes: (TS03, RT-PCR) PMID:20412781
- Tet1: (TS03, RT-PCR) PMID:24670652
- Tfam (transcription factor A, mitochondrial): (TS03, RT-PCR) PMID:20412781; (TS03, RT-PCR) PMID:15895466
- Tfap2a: (TS03, RT-PCR) PMID:20412781
- Tfap2c: (TS03, RT-PCR) PMID:20412781
- Tfap4: (TS03, RT-PCR) PMID:20412781
- Tfb1m: (TS03, RT-PCR) PMID:15895466
- Tfb2m: (TS03, RT-PCR) PMID:15895466
- Tfcp2: (TS03, RT-PCR) PMID:20412781
- Tfcp2l1: (TS03, RT-PCR) PMID:20412781
- Tfdp1: (TS03, RT-PCR) PMID:20412781
- Tfdp2: (TS03, RT-PCR) PMID:20412781
- Tfe3: (TS03, RT-PCR) PMID:20412781
- Tfeb: (TS03, RT-PCR) PMID:20412781
- Tgif1: (TS03, RT-PCR) PMID:20412781
- Tgif2: (TS03, RT-PCR) PMID:20412781
- Tgm2: (TS03, RT-PCR) PMID:8858601; (TS03, northern) PMID:9771644
- Thap4: (TS03, RT-PCR) PMID:20412781
- Thap7: (TS03, RT-PCR) PMID:20412781
- Thoc1: (TS03, RT-PCR) PMID:16705185
- Thra: (TS03, RT-PCR) PMID:20412781
- Tjp1 (tight junction protein 1): (TS03, RT-PCR) PMID:9169849
- Tjp2: (TS03, western) PMID:18817772; (TS03, RT-PCR) PMID:18817772
- Tle3: (TS03, RT-PCR) PMID:20412781
- Tmed8: (TS03, RT-PCR) PMID:9136115
- Toe1: (TS03, RT-PCR) PMID:20412781; (TS03, RT-PCR) PMID:36257135
- Tomm6: (TS03, RT-PCR) PMID:20412781
- Tor1aip2: (TS03, RT-PCR) PMID:22871540
- Tox4 (TOX high mobility group box family member 4): (TS03, RT-PCR) PMID:20412781
- Trim24: (TS03, RT-PCR) PMID:20412781
- Trim28: (TS03, RT-PCR) PMID:20412781
- Trim43a: (TS03, RT-PCR) PMID:19703589
- Trim43b: (TS03, RT-PCR) PMID:19703589
- Trim43c: (TS03, RT-PCR) PMID:19703589
- Trim60: (TS03, RT-PCR) PMID:11424210
- Trim61: (TS03, RT-PCR) PMID:12160726
- Triml1: (TS03, RT-PCR) PMID:19156909; (TS03, western) PMID:19156909
- Trp53: (TS03, RT-PCR) PMID:20412781; (TS03, northern) PMID:9771644
- Tsc22d1: (TS03, RT-PCR) PMID:20412781
- Tsc22d4: (TS03, RT-PCR) PMID:20412781
- Ttf1: (TS03, RT-PCR) PMID:20412781
- Tut7: (TS03, RT-PCR) PMID:20412781
- Ubl5: (TS03, RT-PCR) PMID:37669129
- Ubp1: (TS03, RT-PCR) PMID:20412781
- Ubtf: (TS03, RT-PCR) PMID:20412781
- Ubtfl1: (TS03, western) PMID:19915186; (TS03, RT-PCR) PMID:19915186
- Uhrf1: (TS03, RT-PCR) PMID:20412781
- Umodl1: (TS03, RT-PCR) PMID:12493692
- Unc5c: (TS03, RT-PCR) PMID:19539053
- Uri1 (URI1, prefoldin-like chaperone): (TS03, RT-PCR) PMID:20412781
- Usf1: (TS03, RT-PCR) PMID:20412781
- Usf2: (TS03, RT-PCR) PMID:20412781
- Usp2 (ubiquitin specific peptidase 2): (TS03, RT-PCR) PMID:16964442
- Utf1: (TS03, RT-PCR) PMID:20412781
- Vcp: (TS03, western) PMID:30476006; (TS03, RT-PCR) PMID:30476006
- Vezf1: (TS03, RT-PCR) PMID:20412781
- Vps35: (TS03, northern) PMID:8678978; (TS03, RT-PCR) PMID:8678978
- Wbp4: (TS03, RT-PCR) PMID:20412781
- Wdr43: (TS03, RT-PCR) PMID:37669129
- Wdr74: (TS03, RT-PCR) PMID:21799883
- Wwtr1: (TS03, RT-PCR) PMID:19289085
- Xbp1: (TS03, immunohistochemistry) PMID:22808162; (TS03, western) PMID:22808162; 2 more
- Xist: (TS03, RT-PCR) PMID:20185572; (TS03, RT-PCR) PMID:7729597
- Xrcc6: (TS03, RT-PCR) PMID:20412781
- Yap1: (TS03, RT-PCR) PMID:19289085
- Yes1: (TS03, RT-PCR) PMID:21901128
- Yy1: (TS03, western) PMID:28682643; (TS03, RT-PCR) PMID:20412781
- Zbed4: (TS03, RT-PCR) PMID:20412781
- Zbtb17: (TS03, RT-PCR) PMID:20412781
- Zbtb21: (TS03, RT-PCR) PMID:20412781
- Zbtb22: (TS03, RT-PCR) PMID:20412781
- Zbtb35: (TS03, RT-PCR) PMID:20412781
- Zbtb37 (zinc finger and BTB domain containing 37): (TS03, RT-PCR) PMID:20412781
- Zbtb41: (TS03, RT-PCR) PMID:20412781
- Zbtb43: (TS03, RT-PCR) PMID:20412781
- Zbtb44: (TS03, RT-PCR) PMID:20412781
- Zbtb46: (TS03, RT-PCR) PMID:20412781
- Zbtb48: (TS03, RT-PCR) PMID:20412781
- Zbtb7a: (TS03, RT-PCR) PMID:20412781
- Zbtb7b: (TS03, RT-PCR) PMID:20412781
- Zc3h10: (TS03, RT-PCR) PMID:20412781
- Zc3h13 (zinc finger CCCH type containing 13): (TS03, RT-PCR) PMID:20412781
- Zc3h15: (TS03, RT-PCR) PMID:20412781
- Zc3h4: (TS03, RT-PCR) PMID:33246328
- Zc3h6: (TS03, RT-PCR) PMID:20412781
- Zc3h8: (TS03, RT-PCR) PMID:20412781
- Zc3hav1: (TS03, RT-PCR) PMID:20412781
- Zdbf2: (TS03, RT-PCR) PMID:24589776
- Zdhhc13: (TS03, RT-PCR) PMID:20412781
- Zdhhc16: (TS03, RT-PCR) PMID:20412781
- Zdhhc17 (zinc finger, DHHC domain containing 17): (TS03, RT-PCR) PMID:20412781
- Zdhhc2: (TS03, RT-PCR) PMID:20412781
- Zdhhc20: (TS03, RT-PCR) PMID:20412781
- Zdhhc3: (TS03, RT-PCR) PMID:20412781
- Zdhhc4: (TS03, RT-PCR) PMID:20412781
- Zdhhc5 (zinc finger, DHHC domain containing 5): (TS03, RT-PCR) PMID:20412781
- Zdhhc7: (TS03, RT-PCR) PMID:20412781
- Zfhx3: (TS03, RT-PCR) PMID:20412781
- Zfp110: (TS03, RT-PCR) PMID:20412781
- Zfp143: (TS03, RT-PCR) PMID:20412781
- Zfp148: (TS03, RT-PCR) PMID:20412781
- Zfp207: (TS03, RT-PCR) PMID:20412781
- Zfp212: (TS03, RT-PCR) PMID:20412781
- Zfp219: (TS03, RT-PCR) PMID:20412781
- Zfp236: (TS03, RT-PCR) PMID:20412781
- Zfp239: (TS03, RT-PCR) PMID:20412781
- Zfp260: (TS03, RT-PCR) PMID:20412781
- Zfp277: (TS03, RT-PCR) PMID:20412781
- Zfp280d: (TS03, RT-PCR) PMID:20412781
- Zfp292: (TS03, RT-PCR) PMID:20412781
- Zfp296: (TS03, RT-PCR) PMID:20412781
- Zfp322a: (TS03, RT-PCR) PMID:20412781
- Zfp33b: (TS03, RT-PCR) PMID:20412781
- Zfp346: (TS03, RT-PCR) PMID:20412781
- Zfp35: (TS03, RT-PCR) PMID:20412781
- Zfp352: (TS03, RT-PCR) PMID:11424210
- Zfp36: (TS03, RT-PCR) PMID:20412781
- Zfp367: (TS03, RT-PCR) PMID:20412781
- Zfp37 (zinc finger protein 37): (TS03, RT-PCR) PMID:20412781
- Zfp385a: (TS03, RT-PCR) PMID:20412781
- Zfp386: (TS03, RT-PCR) PMID:20412781
- Zfp410: (TS03, RT-PCR) PMID:20412781
- Zfp445: (TS03, RT-PCR) PMID:20412781
- Zfp451: (TS03, RT-PCR) PMID:20412781
- Zfp459: (TS03, RT-PCR) PMID:20412781
- Zfp472: (TS03, RT-PCR) PMID:20412781
- Zfp507: (TS03, RT-PCR) PMID:20412781
- Zfp513: (TS03, RT-PCR) PMID:20412781
- Zfp516 (zinc finger protein 516): (TS03, RT-PCR) PMID:20412781
- Zfp553: (TS03, RT-PCR) PMID:20412781
- Zfp57: (TS03, RT-PCR) PMID:20412781
- Zfp592: (TS03, RT-PCR) PMID:20412781
- Zfp593: (TS03, RT-PCR) PMID:20412781
- Zfp598: (TS03, RT-PCR) PMID:20412781
- Zfp599: (TS03, RT-PCR) PMID:20412781
- Zfp609: (TS03, RT-PCR) PMID:20412781
- Zfp622: (TS03, RT-PCR) PMID:20412781
- Zfp638: (TS03, RT-PCR) PMID:20412781
- Zfp639: (TS03, RT-PCR) PMID:20412781
- Zfp64: (TS03, RT-PCR) PMID:20412781
- Zfp644: (TS03, RT-PCR) PMID:20412781
- Zfp653: (TS03, RT-PCR) PMID:20412781
- Zfp654: (TS03, RT-PCR) PMID:20412781
- Zfp655 (zinc finger protein 655): (TS03, RT-PCR) PMID:20412781
- Zfp68: (TS03, RT-PCR) PMID:20412781
- Zfp687: (TS03, RT-PCR) PMID:20412781
- Zfp7: (TS03, RT-PCR) PMID:20412781
- Zfp704: (TS03, RT-PCR) PMID:20412781
- Zfp710: (TS03, RT-PCR) PMID:20412781
- Zfp740: (TS03, RT-PCR) PMID:20412781
- Zfp750: (TS03, RT-PCR) PMID:20412781
- Zfp775: (TS03, RT-PCR) PMID:20412781
- Zfp809: (TS03, RT-PCR) PMID:20412781
- Zfp830: (TS03, RT-PCR) PMID:20412781
- Zfp871: (TS03, RT-PCR) PMID:20412781
- Zfp954: (TS03, RT-PCR) PMID:20412781
- Zfp956: (TS03, RT-PCR) PMID:20412781
- Zfp979: (TS03, RT-PCR) PMID:20412781
- Zfpl1 (zinc finger like protein 1): (TS03, RT-PCR) PMID:20412781
- Zfr: (TS03, RT-PCR) PMID:20412781
- Zgpat: (TS03, RT-PCR) PMID:20412781
- Zkscan1: (TS03, RT-PCR) PMID:20412781
- Zkscan17 (zinc finger with KRAB and SCAN domains 17): (TS03, RT-PCR) PMID:20412781
- Zkscan6: (TS03, RT-PCR) PMID:20412781
- Zmat2: (TS03, RT-PCR) PMID:20412781
- Zmat3: (TS03, RT-PCR) PMID:20412781
- Zmat5: (TS03, RT-PCR) PMID:20412781
- Zmiz2: (TS03, RT-PCR) PMID:20412781
- Zmpste24: (TS03, RT-PCR) PMID:12493692
- Zmym2: (TS03, RT-PCR) PMID:20412781
- Zmynd8 (zinc finger, MYND-type containing 8): (TS03, RT-PCR) PMID:20412781
- Zp1: (TS03, RT-PCR) PMID:16964442
- Zp4-ps: (TS03, RT-PCR) PMID:17015433
- Zrsr2-ps1: (TS03, RT-PCR) PMID:7729597
- Zscan10: (TS03, RT-PCR) PMID:16971461
- Zscan12: (TS03, RT-PCR) PMID:20412781
- Zscan21: (TS03, RT-PCR) PMID:20412781
- Zscan5b: (TS03, RT-PCR) PMID:20412781
- Zup1: (TS03, RT-PCR) PMID:20412781
- Zxdc: (TS03, RT-PCR) PMID:20412781
- Zyx: (TS03, RT-PCR) PMID:20412781

Further genes annotated to more specific terms (185):
9430015G10Rik Abcb1b Ace2 Actg1 Agbl1 Agbl2 Agbl3 Agbl4 Agbl5 Agtpbp1 Aplf Aqp8 Arid1b Atm Atp1a1 Atr Bap1 Bcl2l10 Bend3 Bmp2 Cacna1c Camk2d Cbx5 Ccnt1 Cct6a
Cd2ap Cdca8 Cdk11b Cdk9 Cers6 Cfl1 Cltc Cpsf6 Cpsf7 Crabp2 Crebbp Crebrf Crebzf Ctnna1 Ctnnd1 Cttn Cyp51 Dab2 Dazl Dcaf10 Dcaf13 Ddb1 Ddx1 Dicer1 Dkk1
Dppa2 Dppa4 Dvl1 Dvl2 Dvl3 Eif1a Eif4e Elavl1 Elavl2 Ell3 Eomes Eras Ezh2 Ezr F11r Fbl Fn1 Fos Foxg1 Foxo3 Foxo4 Fut4 Gmnn Gpsm2 Gtf2ird1
Gzmg H1f8 H2ac1 H2az2 H2bc1 Hdac2 Hdac3 Hjurp Hmcn1 Igfbp2 Igfbp3 Igfbp4 Itga6 Itpkc Kansl3 Khdc1a Khdc1b Khdrbs1 Kremen1 L3mbtl1 L3mbtl2 Ldhc Lep Lrp2 Lrpap1
Lsm14b Ltf Meg3 Mir203 Mnat1 Mpdz Myh9 Nanos1 Nelfa Nelfb Nelfcd Nelfe Nipbl Noc4l Npm2 Nucleolin Nudt21 Nup85 Obox2 Obox5 Obox6 Oog1 Padi1 Padi2 Padi3
Padi4 Pard6a Pdcd11 Pkmyt1 Platr4 Plekhg3 Ppm1b Prmt5 Ptgis Ptgs1 Ptgs2 Ptk2b Rad21 Ralgds Rbfox2 Ric8a Rnf2 Rpl4 Rprd2 Rtcb Rybp Senp2 Setd2 Slc6a19 Slc9a3
Smc3 Smchd1 Snrpb2 Spag1 Supt5 Tap1 Tcf7l1 Tex19.1 Tgfb1 Tgfb2 Tgfb3 Tgfbr1 Tinagl1 Tmem184a Tmem50b Tnks Tnks2 Ttll1 Ttll11 Ttll13 Ttll4 Ttll5 Ttll6 Ttll7 Ttll9
Ube2i Ugcg Usp16 Wapl Wee1 Xpo1 Yaf2 Zbtb33 Zfp42 Zfp868
